Organism: Homo sapiens
Source: singleCellBase
Tissue: Placentas

Markers, PMID 28830992 (3):
- DKK1 (dickkopf Wnt signaling pathway inhibitor 1)
- IGFBP1 (insulin like growth factor binding protein 1)
- PRL (prolactin)

Cell type: Maternal decidual cells, Placentas
Papers: Integrative single-cell and cell-free plasma RNA transcriptomics elucidates placental cellular dynamics
